beta-Casomorphins/Opioid Receptors Affect Brain Function (Hypothesis)
Homo sapiens, Enrichr library Elsevier Pathway Collection

Set type: genes taking part in a curated pathway
Resource: http://www.transgene.ru/disease-pathways/

Genes (11):
AVP, BDNF, CREB1, DPP4, FOS, GFAP, IFNG, NFKB1, STAT3, TNF, TP53
